Organism: Mus musculus
Source: Gene Ontology annotations
Aspect: molecular function
Evidence codes: IBA biological aspect of ancestor; IDA direct assay; IEA electronic annotation; ISA sequence alignment; ISO sequence orthology; ISS sequence or structural similarity

Genes annotated directly (7):
- Acr (acrosin prepropeptide): enables, ISS
- Asgr1 (asialoglycoprotein receptor 1): enables, IBA
- Asgr2 (asialoglycoprotein receptor 2): enables, IBA
- Clec10a (C-type lectin domain family 10, member A): enables, IBA
- Colec11 (collectin sub-family member 11): enables, ISS; ISO
- Fuom: enables, IDA PMID:19524593; IBA; ISA PMID:12738765
- Selp (selectin, platelet): enables, IEA; ISO

GO term: fucose binding
Binding to fucose, the pentose 6-deoxygalactose.
Identifier: GO:0042806
Parent terms: is a monosaccharide binding
